Organism: Canis lupus familiaris
Source: Gene Ontology annotations
Aspect: biological process
Evidence codes: IBA biological aspect of ancestor; IEA electronic annotation

Genes annotated directly (2):
- CD74 (CD74 molecule): involved in, IEA
- F2RL1 (F2R like trypsin receptor 1): involved in, IEA

Genes annotated directly: involved in, IBA (8):
IFNA5, LOC100683045, LOC100683567, LOC100686162, LOC119876809, LOC611406, O97945, P81255

Further genes annotated to more specific terms (25):
A0A8I3Q4C9 BATF ENTPD7 EOMES FCER1G GATA3 HMGB1 IL6 ITGAL KMT2A LY9 MEN1 MTOR NFKBIZ PLXNA1 SEMA4A SEMA6D SNAP23 STAT4 STX11 STXBP2 TBX21 TMEM98 TNFSF18 TREM2

GO term: T cell activation involved in immune response
The change in morphology and behavior of a mature or immature T cell resulting from exposure to a mitogen, cytokine, chemokine, cellular ligand, or an antigen for which it is specific, leading to the initiation or perpetuation of an immune response.
Identifier: GO:0002286
Parent terms: is a lymphocyte activation involved in immune response; is a T cell activation
Child terms with annotated genes: alpha-beta T cell activation involved in immune response (16); T cell activation via T cell receptor contact with antigen bound to MHC molecule on antigen presenting cell (4); T cell differentiation involved in immune response (17); T cell proliferation involved in immune response (1); cytotoxic T cell degranulation (3)
